glycoprotein endo-alpha-1,2-mannosidase activity
Homo sapiens, Gene Ontology annotations

Catalysis of the hydrolysis of the terminal alpha-glucosyl-(1,3)-mannosyl unit from Glc-Man(9)-(GlcNAc)(2) oligosaccharide component of the glycoprotein produced in the Golgi membrane.

Identifier: GO:0004569
Parent terms: is a alpha-mannosidase activity
Aspect: molecular function
Evidence codes: IDA direct assay; IEA electronic annotation; TAS traceable author statement

Genes annotated directly (1):
- MANEA (mannosidase endo-alpha): enables, IDA PMID:15760709; TAS; IEA
